Factor: Ebf4 (early B cell factor 4)
Organism: Mus musculus
Source: ChIP-Atlas target genes
Method: ChIP-seq peaks within 1 kb of the transcription start site, averaged over public experiments; at most 1,000 genes are listed

Genes ranked by mean peak score (1000):
Togaram2, Atosa, Rarg, Ptpn13, Gprc5c, Zfp523, Pard6b, Tex44, Yars1, S100pbp, Sfpq, Trpm4, Hivep2, Nod2, Ripk4, Sult1d1, Sdk1, Ell3, Il6st, Tpd52l2, Tex22, Trim66, Pierce1, 2300009A05Rik, Tnrc6c,
Klhdc8b, Ccdc71, Kcnh4, Hlcs, Rgl1, Arpc5, Csgalnact2, Dnah6, Tmem17, Rtca, Smpd3, Wdfy1, Mphosph8, Hddc3, Ttc39b, Pck2, Mpzl1, Kirrel2, Dpf1, Vapa, Hnrnph1, Asmt, Lrba, H3c15, H3c14,
H2ac19, H2ac18, Mrps33, Csk, Naa50, Atp6v1a, Rab37, Ubr2, Zdhhc12, Ksr2, Fut10, Brpf1, Pakap, Got1, Septin2, Hdlbp, Tspan12, Rtkn, Chd4, Adpgk, Msi1, Polr1d, Lnx2, Josd2, Camk2n1,
Rabif, C1qtnf1, Ebf4, Wiz, Asf1b, Ppox, Dynll2, Uqcc2, Upf3b, Lrrc74a, Mcf2l, S100a3, Tmprss6, Them6, Ppp1r14c, Mtss2, Slc17a9, Invs, Erp44, Cd82, Ppp2r2c, Tom1, Cdk9, BC049352, Mindy2,
Fetub, Elmod1, Ap2a2, Aktip, Fam110a, Ppm1a, Tulp3, Top2b, Cdkl4, Atad1, Ttll6, Mzf1, Slc30a5, Vcl, Srgap1, Ogfod3, Hexd, Kmt5a, Dmtn, Ints9, Hmbox1, Hbs1l, Trim2, Fnbp1, Gadl1,
Hip1r, Aig1, Apbb1, Kcnk10, Ctxn3, Gng13, Acbd7, Nbeal1, Setdb2, Gpank1, Gm45935, Csnk2b, Cab39l, Aatk, 1700012B09Rik, Umodl1, Siah3, Rpl26, Gfy, Pnkd, Aamp, Kcnh3, Cdk17, Prr14, S100a5,
Mapk1ip1l, Tlnrd1, Mesd, Asf1a, Mapk8ip2, Fam135a, Snx3, Zswim2, Syn3, Vps8, Pde4a, Kcna5, Twf1, Hspa1b, Arap1, Rab5a, Mark2, Mxi1, Coro2b, Wdr93, Pex11a, Zdhhc14, Dyrk1b, Ifnlr1, Hspa1l,
Hspa1a, Parp16, Vdac1, Atp9a, Mpp2, Cdh23, Pkib, Dhrs3, Ncoa3, Copg2, Sacs, Gpr37, Cdkl1, Abcg1, Zc2hc1c, Sptlc2, Acyp1, Ube2q1, Tsen54, Nek2, Bcl7b, Mvb12b, Snx25, Rcan1, Pacsin3,
Sertad3, Rap1gap2, Setd7, Pigv, Snx2, Fis1, Ubqln4, Lamtor2, Rtp2, Pik3c2a, Mcfd2, Ero1b, Rab36, Faah, Eif2b2, Kmt2a, Ddit4, Crocc, Cycs, Rnaseh2a, Mul1, Cdkl2, Camk2a, Tmed2, Zfr2,
Slc16a11, Dgat1, Trappc2b, Gyg1, Gcnt2, Mterf2, Zbtb7b, Ninl, Aplp1, Zfat, Pmepa1, Hnrnpf, Ric8b, Flywch1, Gpsm1, Letmd1, Cttnbp2, Abhd16a, Pcolce2, Nop14, Grk4, Atp5me, Ywhae, Sowahb, A430005L14Rik,
Ahsa2, Pde6d, Mapk14, Cops7b, Omp, Hspa5, Slc25a3, Tada3, Smap1, Arpc4, Glt28d2, Mob3a, Izumo4, Tcf7, Ahcyl2, Mthfr, Clcn6, Fam168a, Elmod3, Sdccag8, Cep170, Hrct1, Rhoq, Zfp664, Ccdc92,
Rhobtb2, Apobec4, Dlg4, Gatad1, Zscan22, Stxbp5l, Ak1, Pogz, Poldip3, Rufy2, Odf2, Ebf3, Mgat4b, Atp8b3, Ppp1r12c, Ankdd1a, Trim25, Scn3b, Cibar2, Btrc, Fam222b, Rpl23a, Rbpj, Cidea, Il27ra,
Kcnh8, Nin, Igsf3, Sinhcaf, Atg16l2, Tmem237, Vps26a, C1ql1, Fxyd7, Pbld2, Hnrnph3, Sec24a, Atg4d, Stxbp2, Stat1, Nr6a1, Foxo1, Klc3, Akap10, Sspn, Smarcd2, Kmt5c, Ehd3, Hsp90ab1, Cntn4,
Arfip1, Ttc9, Phf13, Ucp2, Ica1, Dag1, Pold4, Neurl4, Mib2, Dusp1, 2810408A11Rik, Apba2, Prnp, Prn, Dnali1, Stxbp1, Rundc3b, Map2, Ccdc171, Fam8a1, Ift54, Pxn, Calm1, Strbp, Lig3,
Ptcd1, Cpsf4, Mtf2, Lgmn, Cfap206, Sec14l4, Cacng4, Clcn7, Rnf43, Tob1, Rassf4, Tut4, Hjurp, A730008H23Rik, Cmtr1, Mnmip1, Pigg, Atp5mc1, Zmynd8, Sfxn2, Gm5165, Arl3, Pcdh9, Zscan2, Ppa1,
Epb41l1, Smc4, Ift80, Galnt17, Zfp667, Syne3, Zfp64, Lingo2, Rmi1, Hnrnpk, Fbxo46, Ldb1, Tmed5, Ccdc18, Rexo1, Snupn, Rfx4, Sap30bp, Recql5, Tsga10, Dnajc13, Arhgdig, Mettl2, Snx21, Yipf1,
Wbp11, BC049715, Ccdc184, Pcsk6, Tst, Mpst, Abtb1, Iqsec1, Pik3r2, Nudt18, Fndc3b, Phc3, Npcd, Cbx6, Babam1, Bcl7a, Nfatc1, Klhl32, Galc, Mapkapk5, Zbtb46, Supt4a, Ormdl3, Fignl1, Crk,
Bicdl2, Efhd1, Tmem74bos, 2510009E07Rik, Rsf1, Pcdh10, Aamdc, Coch, Arhgap42, Acsl6, Col4a2, Col4a1, Dync2i1, Kctd16, Lgals12, Zfp423, Tgfbrap1, AI597479, Rnpep, Ank3, Pip4p1, Cwc25, Fuca2, Hpca, Aak1,
Sde2, Wdhd1, Socs4, Septin9, Akt2, Msantd4, Zfp287, Cmip, Sharpin, Maf1, Tmem9b, Adissp, Oxct1, Slc7a6, Srd5a3, Plekhb1, Klf3, Gem, Actr8, Sptb, Sec11c, Cebpg, Tcp11, Tmem184b, Hnrnpa1,
Cbx5, Sgo1, Arhgap35, Snx16, Cdc5l, Rcor1, Ube2n, Trmt61a, Stk32a, Ddit3, Cplx2, Hinfp, Lpcat4, Nsun3, Psma1, Klf9, Cnga4, Rab8a, Fmc1, Zfyve19, Dnajc17, Ppp1r16b, Arrb2, 2310061I04Rik, Lrrc42,
Ift25, Dbndd2, Efr3b, Agfg1, Nsun7, Prkrip1, Cacna1b, Aplp2, Syne2, Max, Rnf20, Mcts2, Gbe1, Txn1, Rhbdl3, Exoc5, Ap5m1, Prmt5, Slc24a4, Ppp1r8, Map9, Ubash3b, Chga, Snip1, Smarca5,
Msn, Nrn1l, Dmxl2, Lman2, Shroom3, Ptprr, Apc, Phlpp1, Sertad1, Zc2hc1a, Fam171a1, Eogt, Mettl23, Clgn, Ccni, 2010109A12Rik, Foxp1, Ankrd2, Zfp219, Ints13, Fgfr1op2, Rap1gds1, Dynlt1f, Dynlt1c, Ckap2l,
Ptdss2, Hipk3, Epc2, Usp6nl, Raver1, Tcf25, Nptxr, Atp2b2, Reep6, Pcsk4, Nlk, Epb41l3, Cacna1d, Trim44, Mzt2, Gpr180, Ubxn1, Psmc4, Ate1, Afap1, Zfp607b, Numbl, Map3k10, Srr, Smg6,
Tmem94, Lnx1, Ubtd1, Sema4b, Mms19, Arf2, Ldlrap1, Plekhn1, Lrguk, D030056L22Rik, Tbc1d24, Mcu, Lin52, Aldh6a1, Abcb8, Pick1, Cul2, Tet3, Mbnl2, Slc6a17, Sh3rf1, Ap2s1, Scg3, Vps18, Tff2,
Lrp6, Klf10, Zfyve21, Xrcc3, Rundc1, Ptges3l, Cpd, Xylt1, Stk24, Pogk, Ugdh, Ssc5d, Sema3f, Jazf1, Ralgapb, Ripor3, Zbtb35, Ubxn7, Rtn3, Atp1a1, Lhx2, Dhx35, Sowaha, Dab2ip, Wdfy3,
Txnrd3, Ppp2r1a, Serinc1, Mta3, Banp, Erich6, Castor2, Tollip, Mpc1, Cabp1, Otud1, Nup205, Pls1, Spag9, Oasl1, Trpc2, Sgta, Mtf1, Sap30, Slc3a2, Gosr2, Phyhip, Arhgap39, Sdc4, Fubp1,
Dnajb4, Tusc1, Pprc1, Ppp1r16a, Dmxl1, Morc3, Foxk1, Kat2b, Brd2, Srsf9, Ppp1cb, Zswim6, Ptms, Magi3, Celf1, Cdc42ep3, Nfat5, Ypel2, Rbm19, Zbtb11, Mfsd1, Tmem245, Elapor1, Cfap276, Pcnx4,
Mxd1, Kcnmb3, Polr3d, Slc1a1, Adam19, Synpo, Plekha8, Pank4, Prkcz, Tcf15, Pcgf1, Wapl, Mrps15, Cldn3, Itpk1, Tasor2, Opn3, Mreg, Spast, Ppp1r15b, Wnk1, Snph, Lsm14b, Nfkbid, Nfib,
Clcn3, Zfp365, Psen1, Tlk2, Hcrt, Sesn2, Carns1, Myo1e, Kcnj4, Gdpgp1, Cib1, Ubn1, Glyr1, Ccnjl, Zfp574, Eapp, Psen2, Krr1, Dhrs4, Khdrbs3, Btg1, Zfp28, Dars2, Dnase2a, Fam117b,
Ubxn10, Pla2g2c, Lpin1, Ncoa2, Mef2a, D930020B18Rik, Taok1, Strada, Hmox2, Yipf5, Twf2, Cplane1, Gtf2a1, Spata13, Evpl, Sptbn4, Tanc1, Ddr1, Smim5, Ndfip1, Dync1li1, Hid1, Sdc2, Reep1, Tbc1d17,
Phc2, Emb, Akt1s1, Syt11, Slc25a22, Stard4, Tpt1, Muc4, Epb41l5, Oma1, Nrep, Dnttip1, Tmem129, Tacc3, Mlf2, Midn, Grhpr, Pfkfb2, Gpr152, Fam169b, Cabp4, Sipa1l1, Unc5b, Tln1, St6galnac2,
Schip1, Creb3, Tent5c, Pak1, Hspa9, Cblb, Abi2, Gtf3c1, Katnip, Amz2, Sltm, Setx, Cldn4, Abhd11, Ubap1, Bspry, Wdr27, Marchf9, 1600012H06Rik, Marchf7, Ppm1g, Timm13, Dus3l, Orc4, Mbd5,
Spag1, Ccdc57, Ppp1r11, Cemip2, Nup85, Jag2, M6pr, Syt7, Ncor2, Kdf1, Gm42323, Crebrf, Smarcd1, Prmt2ip, Rusc2, Cds1, Nup62, Il4i1b, Atf5, Tulp4, Calm3, Itpripl1, Eprs1, Rnaseh2b, Lmtk3,
Hif3a, Ctbp2, Snx17, Eif2b4, Ankrd37, Mturn, Ppp3cb, Btbd10, 1700008O03Rik, Lmnb2, Dmwd, Slc35b2, Zfp629, Phyh, Man2a2, Polk, Cert1, Nsg1, Klhl24, Tusc2, Mtmr14, Kcnab2, Gfod2, Csnk1g2, Cmc1,
Slc25a28, Ywhag, Pmpca, Entr1, Crppa, Akap8l, Ago1, Siah2, Nfkbiz, Spata6l, U2surp, Rrm1, Fads1, Trmt2a, Ranbp1, Cep68, Ccp110, Stk35, Kdm4a, Gpr19, Parp9, Dtx3l, Dnajc16, Lrrc1, Fgf12,
Esd, Ecpas, Cacng5, Ppp1r3e, Oard1, Nfya, Gnal, Erc1, Slc12a6, Jpt2, Gramd1b, Zfta, Ift27, Eif4e2, Cdc42bpa, Tmtc3, Tmc5, Nsmce4a, Luc7l2, Cltc, Cep290, Srcin1, Neil1, Ubr5, Lca5l,
Pkp2, Pclo, Irak1bp1, Entpd4b, Entpd4, Cbll1, Vps33a, Ncoa7, Prr15l, Mtrf1l, Dnah9, Itsn1, Cryzl1, Smg7, Ttc21b, Fam53c, Cttnbp2nl, Samd4b, Rpl15, Psmd5, Nkiras1, Mis18a, Adgb, Zfp639, Nmt2,
Zswim3, Slc35b4, Acot8, Adgrg1, Zfp143, Chst8, Zfp93, Prpf38b, Zcwpw2, Hcn4, Clic6, Azi2, Specc1l, Chuk, Rit1, Mettl6, Ftl1, Ficd, Eaf1, Ube2e1, Xylb, Lpin2, Tmem229b, Ctnna1, Pnn,
Ifnar1, Dynlt1b, Arvcf, Rps29, Prr15, Pcx, Osbpl1a, Amotl2, 1700025G04Rik, Mak, Kcnip3, Birc5, Dlgap3, Shisa7, Rhbdf2, Stam, Plekha7, Kat6a, Mynn, Mnt, Hecw2, Dph1, Ddx55, Rsph14, Iqcc,
Prickle2, Nsf, Hnrnpd, Fyn, Eif2ak3, Snapc1, Tmem63b, Tmem256, Rc3h2, Nlgn2, Mrpl14, Tnfrsf9, Pkn1, Ddx42, Csgalnact1, Ccdc47, Tbl2, Klf2, Zfand6, Txndc16, Taf11, Prpf4, Gpr137c, Gabbr2, Fermt2
